# epidermal cell

Organism: Danio rerio
Source: Alliance of Genome Resources curated wild-type expression
Aspect: zebrafish anatomy

A cell found in the outermost layer of the organism.

Genes expressed here (30):
- alox12 (arachidonate 12-lipoxygenase): (Hatching:Long-pec, immunohistochemistry) PMID:22143766
- atp1b1b (ATPase Na+/K+ transporting subunit beta 1b): (Pharyngula:Prim-5, RNA in situ) PMID:19757382
- atp6v1aa (ATPase H+ transporting V1 subunit Aa): (Pharyngula:Prim-5, RNA in situ) PMID:19757382
- cdh1 (cadherin 1, type 1, E-cadherin (epithelial)): (Larval:Day 5, immunohistochemistry) PMID:19911055; (Larval:Day 5, RNA in situ) PMID:19911055
- cldn7b (claudin 7b): (Larval:Day 5, RNA in situ) PMID:19911055
- col14a1a (collagen, type XIV, alpha 1a): (Pharyngula:Prim-5, immunohistochemistry) PMID:23325806
- col1a1a (collagen, type I, alpha 1a): (Pharyngula:Prim-5, RNA in situ) PMID:17555741
- col2a1b (collagen, type II, alpha 1b): (Pharyngula:Prim-5, RNA in situ) PMID:21723274
- crb2a (crumbs cell polarity complex component 2a): (Pharyngula:Prim-5, immunohistochemistry) PMID:33060129; (Pharyngula:Prim-25, immunohistochemistry) PMID:33060129
- cyp1a (cytochrome P450, family 1, subfamily A): (Hatching:Long-pec, immunohistochemistry) PMID:21482755
- edar (ectodysplasin A receptor): (Larval:Days 21-29, RNA in situ) PMID:18833299
- gdf6a (growth differentiation factor 6a): (Segmentation:14-19 somites, RNA in situ) PMID:31868592
- grhl1 (grainyhead like transcription factor 1): (Pharyngula:Prim-5, RNA in situ) PMID:19757382; (Segmentation:20-25 somites, RNA in situ) PMID:19757382; 1 more
- klf15 (KLF transcription factor 15): (Pharyngula:Prim-5, RNA in situ) PMID:26015096; (Pharyngula:Prim-25, RNA in situ) PMID:26015096
- klf2b (KLF transcription factor 2b): (Pharyngula:Prim-5, RNA in situ) PMID:26015096; (Hatching:Long-pec, RNA in situ) PMID:26506092; 1 more
- klf4 (KLF transcription factor 4): (Pharyngula:Prim-5, RNA in situ) PMID:26015096; (Pharyngula:Prim-25, RNA in situ) PMID:26015096; 1 more
- krt5 (keratin 5): (Larval:Day 5, RNA in situ) PMID:19911055
- krt8 (keratin 8): (Gastrula:Shield, RNA in situ) PMID:28808254
- mmp9 (matrix metallopeptidase 9): (Larval:Day 5, RNA in situ) PMID:19911055
- prkci (protein kinase C, iota): (Pharyngula:Prim-25, immunohistochemistry) PMID:33060129
- ptmaa (prothymosin alpha a): (Larval:Days 7-13, RNA in situ) PMID:20012190; (Larval:Day 4, RNA in situ) PMID:20012190; 2 more
- pvalb8 (parvalbumin 8): (Pharyngula:Prim-5, RNA in situ) PMID:19757382
- rab11a (RAB11a, member RAS oncogene family): (Pharyngula:Prim-5, immunohistochemistry) PMID:33060129
- sgk1 (serum/glucocorticoid regulated kinase 1): (Larval:Day 5, RNA in situ) PMID:19911055
- socs1a (suppressor of cytokine signaling 1a): (Segmentation:14-19 somites, RNA in situ) PMID:21421851
- syne3 (spectrin repeat containing, nuclear envelope family member 3): (Larval:Day 4, immunohistochemistry) PMID:21303928; (Pharyngula:Prim-5, immunohistochemistry) PMID:21303928; 9 more
- tp63 (tumor protein p63): (Segmentation:5-9 somites, RNA in situ) PMID:19757382; (Segmentation:20-25 somites, RNA in situ) PMID:19757382
- trpv1 (transient receptor potential cation channel, subfamily V, member 1): (Pharyngula:Prim-5, RNA in situ) PMID:23943873; (Adult, RNA in situ) PMID:23943873
- unc5b (unc-5 netrin receptor B): (Pharyngula:Prim-5, RNA in situ) PMID:20466982
- zbtb8a (zinc finger and BTB domain containing 8A): (Pharyngula:Prim-5, RNA in situ)

Identifier: ZFA:0009183
Synonyms: epidermal cells
Parent terms: is a squamous epithelial cell
